GO0051721 protein phosphatase 2a binding
Homo sapiens, miEAA, miRWalk GO mature

microRNAs (95):
- hsa-miR-181d-5p
- hsa-miR-29a-3p
- hsa-miR-196a-5p
- hsa-miR-504-5p
- hsa-miR-125a-5p
- hsa-miR-324-5p
- hsa-miR-143-3p
- hsa-miR-608
- hsa-miR-183-5p
- hsa-miR-29c-3p
- hsa-miR-605-5p
- hsa-miR-93-5p
- hsa-miR-195-5p
- hsa-miR-15b-5p
- hsa-miR-296-5p
- hsa-let-7b-5p
- hsa-miR-186-5p
- hsa-miR-20a-5p
- hsa-miR-24-2-5p
- hsa-miR-150-5p
- hsa-miR-153-3p
- hsa-miR-223-3p
- hsa-miR-124-3p
- hsa-miR-106b-5p
- hsa-miR-30d-5p
- hsa-mir-877
- hsa-miR-204-5p
- hsa-miR-1285-3p
- hsa-miR-185-5p
- hsa-miR-331-3p
- hsa-miR-193b-3p
- hsa-miR-15a-5p
- hsa-miR-320a-3p
- hsa-miR-335-5p
- hsa-miR-197-3p
- hsa-miR-34b-3p
- hsa-miR-214-3p
- hsa-miR-200b-3p
- hsa-miR-92a-3p
- hsa-miR-221-3p
- hsa-miR-181c-5p
- hsa-miR-10b-5p
- hsa-miR-181b-5p
- hsa-miR-200c-3p
- hsa-let-7e-5p
- hsa-miR-100-5p
- hsa-let-7a-5p
- hsa-miR-148a-3p
- hsa-miR-708-5p
- hsa-miR-630
- hsa-miR-365a-3p
- hsa-miR-612
- hsa-miR-1-3p
- hsa-miR-29b-3p
- hsa-miR-451a
- hsa-miR-181a-5p
- hsa-miR-342-3p
- hsa-miR-454-3p
- hsa-miR-25-3p
- hsa-miR-338-3p
- hsa-miR-449a
- hsa-miR-34a-5p
- hsa-miR-96-5p
- hsa-miR-132-3p
- hsa-miR-877-3p
- hsa-miR-98-5p
- hsa-miR-125b-5p
- hsa-miR-375-3p
- hsa-miR-18a-3p
- hsa-miR-9-5p
- hsa-miR-7-5p
- hsa-miR-380-5p
- hsa-miR-106b-3p
- hsa-miR-30a-5p
- hsa-miR-484
- hsa-miR-192-5p
- hsa-miR-222-3p
- hsa-miR-34c-5p
- hsa-miR-215-5p
- hsa-miR-182-5p
- hsa-miR-155-5p
- hsa-miR-34b-5p
- hsa-miR-130b-5p
- hsa-miR-136-5p
- hsa-miR-133a-3p
- hsa-miR-21-5p
- hsa-miR-16-5p
- hsa-miR-485-5p
- hsa-miR-27a-3p
- hsa-miR-17-5p
- hsa-miR-935
- hsa-miR-429
- hsa-miR-326
- hsa-miR-196b-5p
- hsa-miR-103a-3p
